regulation of cell differentiation (GO:0045595)
Caenorhabditis elegans, WormEnrichr library Coexpression Predicted GO Biological Process 2018

Set type: genes predicted for the term from their co-expression with genes already linked to it

Genes (107):
afd-1, ags-3, alg-2, arf-1, arx-6, ast-1, bra-1, C17H11.6, C33A11.2, C56E6.2, cbp-1, cdc-14, cdc-25.2, cebp-2, ced-11, ceh-13, ceh-16, ceh-20, ceh-27, ceh-30, ceh-34, ceh-36, ceh-37, ceh-38, ceh-6,
cfz-2, cht-1, cls-3, cnd-1, cnt-2, coh-1, cpd-2, cst-1, cyd-1, daf-19, dct-1, dgn-1, dhhc-1, dpff-1, dpy-22, dpy-27, dsh-1, ebax-1, efn-4, elof-1, elt-1, epc-1, ergi-1, exc-9, eya-1,
F33H2.3, flh-2, fox-1, gei-4, gldi-4, goa-1, his-72, hlh-14, hmg-1.1, hmg-1.2, hmp-1, hpl-1, hst-3.2, kal-1, ksr-1, ldb-1, let-19, let-418, let-526, let-607, lgg-1, lgl-1, lin-32, lin-40, lin-66,
lsy-2, mab-20, mbk-2, mec-8, mig-13, mig-2, mls-2, mps-2, nfyb-1, nsy-1, pbrm-1, pha-4, plr-1, rabr-1, rnp-2, sdn-1, sex-1, sfrp-1, sorf-1, sox-2, sptf-1, syd-2, tbx-2, tlp-1, tsp-21,
twf-2, ubc-3, unc-130, unc-62, unc-84, vab-23, vab-3
